DUXA (double homeobox A)
Homo sapiens, ChEA3 tissue library, cervix

Content: genes co-expressed with the factor in samples of this tissue

Co-expressed genes (300):
DNAJC19P5, PSMA2P3, FAM209A, TBCAP3, HK3, RP11-349G13.3, UQCRBP2, RP11-629F19.1, RPL21P9, AC017035.2, CTD-2503O16.3, RP5-1132H15.3, RPL21P32, LILRP1, RP11-351E7.2, KIR2DS4, RPL35AP15, RPL13AP17, RP1-72A23.3, RPL23AP35, RPL23AP39, ANP32BP1, AC004158.1, FGFBP2, RP11-700P18.2,
AC104304.4, RP11-333A23.1, CLK2P1, RPL23AP44, RP11-307E17.11, AC108925.1, RP11-613M5.1, H3P36, CTC-550B14.1, RPL23AP17, CTC-448F2.3, HAUS6P1, HNRNPA1P1, CNN2P10, MTND5P10, RP11-50D9.4, RPL12P6, RP11-420H19.3, RP11-220D10.1, RP11-54D18.2, RP11-3L10.3, EEF1GP8, ST13P6, RP11-84H6.1, AC105399.2,
RPL7P15, AC005795.1, RPS12P20, RP11-1094M14.7, PGA5, CTA-351J1.1, EIF4BP2, RPS2P48, RP11-570P14.1, SDR42E2, MIA2, RP11-255I10.1, SNRPEP4, CD8B, RPS3P6, RP4-803A2.1, RPL21P2, RPL18AP7, RP5-1049G16.4, MTRNR2L5, LILRB3, RPL12P11, RPL7P60, RP1-6P5.2, RP11-846F4.6,
RPL4P5, RP11-123C21.3, RPL12P32, RP1-199J3.5, HSPA8P8, RPL23AP24, AC104978.1, RPL21P106, TAT, CH17-264B6.3, RP11-618N24.1, NOL8P1, CTB-10G5.1, HNRNPKP3, DCANP1, AC020550.7, ITGB1BP2, RP4-597N16.1, ABCG8, RP11-330L19.1, CYP3A4, ANKAR, RPS4XP19, RBPJL, ODF4,
CTD-2552B11.3, AC066615.1, NPM1P39, CCL15, RP11-1167A19.6, RP11-486O13.5, TNP2, MROH2A, MGAT4C, RPS13P2, RP11-64B16.2, RPL5P18, RP11-158M2.6, AC109829.2, RP13-672B3.5, GNAI2P2, RP11-481E4.1, CTC-311G1.1, RPL34P17, MRPL32P1, RBM47, PKLR, AP000648.6, OR11H4, MATN4,
HTR5BP, CMKLR2, IQCF3, RPL7P24, AQP6, SNAPC5, ACTBP14, AC064853.3, RP11-313H3.1, OR10B1P, RPL39P5, ITIH2, RP11-739N20.3, KRABD2, RP11-324J13.1, CAPN12, NDUFB8P2, SLC6A13, RP11-179H18.8, FCAMR, RPL7P35, AC133644.3, COL23A1, RP11-270F18.2, ATP2B2,
CTC-311G1.2, ITIH3, RP5-930J4.5, AL590762.6, EFCAB8, VHLL, MPL, HOGA1, AC005477.1, FNDC7, RP11-681L4.1, AMPD1, RP11-21G15.1, AC073551.1, RP11-40B20.1, RP11-849F2.7, AC009362.2, AKR1B1P6, PMFBP1, COLEC11, LDLRAD4, TNN, IGHVII-23-1, NPM1P46, CRB2,
HSPE1P11, AC073072.6, RPS3AP47, ZIK1P1, RP11-549L6.2, RP11-681L4.2, SOWAHD, AC025750.5, KIR2DL1, TMBIM7P, SUB1P3, SCN3B, IFNWP18, RP11-559N14.6, TEX13C, FBXW10, SSX7, RP11-63P12.2, CACNG5, P2RY12, RXFP3, GNAT1, ZNF33CP, KRT8P28, RP11-59H1.1,
RP11-685B14.3, RPS29P6, VWA3A, XXBAC-BPG16N22.5, CH25H, ONECUT1, PHOX2B, KIF17, RAPSN, RPSAP71, HLA-V, EIF4E, GPATCH11P1, WDR95P, RPS7P12, EPGN, HMGB1P19, TREML3P, FABP2, RP11-385D13.1, CELA2B, IFNA10, TMEM25, OR7E23P, KIRREL3,
QRFP, LCT, SLC23A1, CTD-2182N23.1, RPL12P41, FCF1P6, BNIPL, CFAP74, RPSAP69, RP11-712L6.8, RP11-713C19.1, RP11-391L3.5, RP11-457P14.6, DUXAP6, RPL21P7, RP11-618M23.1, CDC27P1, CTD-2299I21.1, RPL15P4, RP11-434I12.5, OTP, RP11-407N17.2, PROZ, SMARCE1P3, TMT1B,
SPATA32, COX6CP15, IFNA7, RP13-585F24.1, RP11-215P8.1, RP11-467L13.5, DRD3, CELA2A, MAP2K3, CTB-49A3.1, FRG1DP, NR5A1, SLC4A10, TUBD1, RPS7P8, ST8SIA5, RP11-642D6.1, DCX, AC008171.1, GZMH, F13B, RP1-182O16.2, DUTP5, RFPL4AP3, CTD-2515H24.1,
COL20A1, RAB3C, CH507-254M2.5, RPL5P29, AC016696.1, DLEC1P1, RP11-255B23.1, FCGR2C, RPL12P10, RAB11FIP4, COX6CP11, DRC9, MORN4, RPS4XP13, CTRC, STARD6, CYP51A1P2, NXPE1, RP5-1099C19.2, COP1P1, THRAP3P1, AC068491.3, SLC25A39P2, KRT8P29, RPL15P21
